Set: hsa-miR-195-5p
Species: Homo sapiens
Database: Harmonizome dataset MiRTarBase microRNA Targets
Link: http://mirtarbase.mbc.nctu.edu.tw/php/detail.php?mirtid=MIRT000222
Set type: microRNA
Association: target gene-microRNA associations from low-throughput or high-throughput microRNA targeting studies
Measurement: association by data aggregation

Genes (37):
ABCB7 AGER AGO1 BCL2 BCL2L11 BCL2L2 CAB39 CAMKV CAND1 CCL4 CCND1 CCND3 CCNE1 CDC42 CDK4 CDK6 CHUK COPB1 E2F3 JAK2 KRT7 LSM11 MBD1 MECP2 NOLC1
RPL10 SH3BGRL2 SKI SLC2A3 SPTBN1 TAB3 TBCCD1 TMC6 TPI1 VEGFA WEE1 ZNF280C
